UCN-01
Homo sapiens, DGIdb

Targets (20):
- CHEK1 (checkpoint kinase 1): inhibitor; ChEMBL, NCI, TTD
- PRKD3 (protein kinase D3): inhibitor; ChEMBL
- PRKCI (protein kinase C iota): inhibitor; ChEMBL
- PDPK1 (3-phosphoinositide dependent protein kinase 1): inhibitor; ChEMBL
- PRKCD (protein kinase C delta): inhibitor; ChEMBL
- SLC2A4 (solute carrier family 2 member 4): NCI
- PRKCB (protein kinase C beta): inhibitor; ChEMBL
- DIABLO (diablo IAP-binding mitochondrial protein): NCI
- XIAP (X-linked inhibitor of apoptosis): NCI
- PRKCQ (protein kinase C theta): inhibitor; ChEMBL
- CDK2 (cyclin dependent kinase 2): inhibitor; ChEMBL
- PRKCE (protein kinase C epsilon): inhibitor; ChEMBL
- PRKCH (protein kinase C eta): inhibitor; ChEMBL
- PRKD1 (protein kinase D1): inhibitor; ChEMBL
- BIRC5 (baculoviral IAP repeat containing 5): NCI
- CDK4 (cyclin dependent kinase 4): inhibitor; ChEMBL
- CDK6 (cyclin dependent kinase 6): inhibitor; ChEMBL
- PRKCA (protein kinase C alpha): inhibitor; ChEMBL
- PRKCZ (protein kinase C zeta): inhibitor; ChEMBL
- PRKCG (protein kinase C gamma): inhibitor; ChEMBL
